Type 1 muscle fiber predominance
Homo sapiens, Enrichr library DisGeNET

Set type: genes associated with a disease
Resource: https://www.disgenet.org

Genes (10):
ACTA1, COL6A1, COL6A2, COL6A3, KCNA1, MYH7, NEB, RYR1, TNNT1, TPM2
